cataract 33
Xenopus laevis, Alliance of Genome Resources disease annotations

A cataract that has material basis in homozygous mutation in the beaded filament structural protein-1 gene (BFSP1) on chromosome 20p12.

Identifier: DOID:0110264
Synonyms: BFSP1-RELATED CONDITION; CATARACT 33, MULTIPLE TYPES; cortical cataract 33; CTRCT33
Parent terms: is a autosomal dominant disease; is a autosomal recessive disease; is a cataract
Evidence codes: IEA electronic annotation

Associated genes (1):
- bfsp1.L (beaded filament structural protein 1 L homeolog): implicated via orthology, IEA based on BFSP1 (Hsa)
